# autosomal dominant intellectual developmental disorder 66

Organism: Mus musculus
Source: Alliance of Genome Resources disease annotations
Evidence codes: IEA electronic annotation

An autosomal dominant intellectual developmental disorder characterized by global developmental delay with mildly to moderately impaired intellectual development and mild speech delay that has material basis in heterozygous mutation in the ATP2B1 gene on chromosome 12q21.

Associated genes (1):
- Atp2b1 (ATPase, Ca++ transporting, plasma membrane 1): implicated via orthology, IEA based on ATP2B1 (Hsa)

Identifier: DOID:0061039
Synonyms: ATP2B1-RELATED DISORDER; autosomal dominant mental retardation 66; MRD66
Parent terms: is a autosomal dominant intellectual developmental disorder
